GO term: regulation of myofibroblast cell apoptotic process
Species: Mus musculus
Database: Gene Ontology annotations
Description: Any process that modulates the frequency, rate or extent of myofibroblast cell apoptotic process.
Identifier: GO:1904520
Synonyms: regulation of MFB apoptotic process
Parent terms: is a regulation of apoptotic process
Regulates: regulates myofibroblast cell apoptotic process
Aspect: biological process
Evidence codes: ISO sequence orthology

Genes annotated directly (2):
- Sox2 (SRY (sex determining region Y)-box 2): involved in, ISO
- Zeb2 (zinc finger E-box binding homeobox 2): involved in, ISO
